Organism: Drosophila melanogaster
Source: Alliance of Genome Resources curated wild-type expression

Genes expressed here (2):
- crb (crumbs): (pharate adult stage, immunohistochemistry) PMID:14724125
- fra (frazzled): (pupal stage P7, immunohistochemistry) PMID:22794263

Structure: rhabdomere R4
Any rhabdomere (FBbt:00004212) that is part of some photoreceptor cell R4 (FBbt:00004219).
Identifier: FBbt:00004220
Parent terms: is a rhabdomere of eye photoreceptor cell; part of photoreceptor cell R4
